Organism: Rattus norvegicus
Source: Gene Ontology annotations
Aspect: molecular function
Evidence codes: IBA biological aspect of ancestor; IDA direct assay; IEA electronic annotation; ISO sequence orthology; ISS sequence or structural similarity

Genes annotated directly (12):
- Cdk11b: enables, IEA; ISS; ISO
- Cdk4: enables, IDA PMID:12163013; IEA; IBA; ISO
- Cdk2 (cyclin dependent kinase 2): enables, IDA PMID:11823715; IEA; IBA; ISO
- Cdk9: enables, IEA; IBA; ISO
- Cdk11bl1: enables, IEA; ISO
- Cdk5: enables, IDA PMID:11675505; IDA PMID:12691662; IDA PMID:14502288; IDA PMID:15286209; 6 more
- Ccnk (cyclin K): enables, ISO
- Cdk7: enables, IDA PMID:8906616; IEA; IBA; ISO
- Cdk14: enables, IEA; IBA; ISO
- Cdk6: enables, IEA; IBA; ISO
- Ccnd3 (cyclin D3): enables, ISO
- Cdk1: enables, IDA PMID:9753325; IEA; IBA; ISO

Genes annotated directly: enables, IEA (12):
Cdk10, Cdk12, Cdk13, Cdk20, Cdk8, Cdkl1, Cdkl2, Cdkl3, Cdkl4, Cdkl5, Mok, Vrk3

Genes annotated directly: enables, IEA; IBA (5):
Cdk17, Cdk16, Cdk15, Cdk18, Cdk19

GO term: cyclin-dependent protein serine/threonine kinase activity
Cyclin-dependent catalysis of the reactions: ATP + protein serine = ADP + protein serine phosphate, and ATP + protein threonine = ADP + protein threonine phosphate.
Identifier: GO:0004693
Synonyms: CDK activity; CDK, catalytic subunit activity; cyclin-dependent protein kinase, intrinsic catalyst activity
Parent terms: is a protein serine/threonine kinase activity; is a cyclin-dependent protein kinase activity
